Organism: Mus musculus
Source: miEAA, miRTarBase mature

microRNAs (1):
- mmu-miR-30e-5p

microRNA set: Gpr125
